# Neurodevelopmental Disorder with Facial Dysmorphism, Absent Language, and Pseudo-Pelger-Huet Anomaly

Organism: Homo sapiens
Source: Rat Genome Database disease ontology annotations
Evidence codes: IAGP association of genotype and phenotype

An autosomal recessive disorder characterized by global developmental delay with severely impaired intellectual development. Caused by homozygous or compound heterozygous mutation in the TMEM147 gene on chromosome 19q32.

Genes annotated directly (1):
- TMEM147 (transmembrane protein 147): IAGP from OMIM; IAGP from ClinVar PMID:25741868

Identifier: DOID:9007224
Synonyms: NEDFLPH; TMEM147-RELATED CONDITION
Parent terms: is a Facies; is a Neurodevelopmental Disorders; is a Language Development Disorders; is a leukocyte disease
